Organism: Dictyostelium discoideum
Source: Gene Ontology annotations
Aspect: biological process
Evidence codes: IMP mutant phenotype

Genes annotated directly (1):
- DDB_G0270422 (hypothetical protein): acts upstream of or within, IMP PMID:21652627

GO term: short-chain fatty acid transmembrane transport
The directed movement of short-chain fatty acids into a cell or organelle. A short-chain fatty acid has an aliphatic tail containing fewer than 6 carbons.
Identifier: GO:0015913
Synonyms: short-chain fatty acid uptake
Parent terms: is a short-chain fatty acid transport; is a fatty acid transmembrane transport
